GO term: pyrimidine nucleotide-sugar transmembrane transporter activity
Species: Drosophila melanogaster
Database: Gene Ontology annotations
Description: Enables the transfer of a pyrimidine nucleotide-sugar from one side of a membrane to the other. Pyrimidine nucleotide-sugars are pyrimidine nucleotides in glycosidic linkage with a monosaccharide or monosaccharide derivative.
Identifier: GO:0015165
Parent terms: is a nucleotide-sugar transmembrane transporter activity
Child terms with annotated genes: UDP-galactose transmembrane transporter activity (4); UDP-glucose transmembrane transporter activity (2); UDP-glucuronate transmembrane transporter activity (1); UDP-N-acetylglucosamine transmembrane transporter activity (3); UDP-N-acetylgalactosamine transmembrane transporter activity (2); UDP-xylose transmembrane transporter activity (3)
Aspect: molecular function
Evidence codes: IEA electronic annotation

Genes annotated directly (2):
- senju (senju): enables, IEA
- Ugalt (UDP-galactose transporter): enables, IEA

Further genes annotated to more specific terms (4):
- CG14511 (uncharacterized protein)
- Efr (ER GDP-fucose transporter)
- frc (fringe connection)
- meigo (medial glomeruli)
